B cells, Fat
Mus musculus, singleCellBase

Papers: Single-cell transcriptomics of 20 Mouse organs creates a Tabula Muris
Tissue: Fat

Markers, PMID 30283141 (1):
- Cd19 (CD19 antigen)
